multiple mitochondrial dysfunctions syndrome 9B
Drosophila melanogaster, Alliance of Genome Resources disease annotations

A multiple mitochondrial dysfunctions syndrome characterized by optic atrophy and/or auditory neuropathy variably associated with developmental delay or regression, global hypotonia, pyramidal and cerebellar signs, and seizures that has material basis in homozygous or compound heterozygous mutation in the FDXR gene on chromosome 17q25.

Identifier: DOID:0070736
Synonyms: FDXR-RELATED OPTIC ATROPHY MITOCHONDRIAL DYSFUNCTION SYNDROME; MMDS9B
Parent terms: is a autosomal recessive disease; is a multiple mitochondrial dysfunctions syndrome
Evidence codes: IEA electronic annotation

Associated genes (1):
- dare (defective in the avoidance of repellents): implicated via orthology, IEA based on FDXR (Hsa)
